Organism: Homo sapiens
Source: ENCODE eCLIP, as collected in the RBP Gene Set Collection v1.0
Content: genes whose RNA carries reproducible eCLIP peaks of the protein in the named cell line

Bound RNAs (1227):
A1BG, A2M, AARS1, ABCA13, ABCB6, ABHD12, ABHD14A-ACY1, ACAA1, ACAT2, ACLY, ACSL3, ACSL5, ACSS3, ACTB, ACTG1, ACTN1, ACTN4, ACY1, ADAM10, ADGRG6, ADH5, ADI1, ADPGK, ADRM1, AFP,
AGFG2, AGMAT, AGPS, AGRN, AGT, AHCY, AHSG, AJUBA, AK2, AKIRIN1, AKR1B1, AKR1C1, ALB, ALDH16A1, ALDH18A1, ALDH1B1, ALDH3A2, ALDH4A1, ALDH5A1, ALDOA, ALG1, ALYREF, AMBP, ANAPC11, ANG,
ANGPTL8, ANPEP, ANXA4, ANXA5, ANXA6, APEH, APEX1, APLP2, APMAP, APOA1, APOA2, APOA5, APOB, APOC1, APOC2, APOC3, APOC4-APOC2, APOE, APOH, APOL1, APOM, APP, APRT, ARF1, ARF6,
ARHGDIA, ARL5B, ARL6IP1, ARLN, ARPC3, ARSB, ARSL, ASGR1, ASGR2, ATG9A, ATP13A1, ATP1A1, ATP1B1, ATP1B3, ATP2A2, ATP5F1A, ATP5F1B, ATP5F1C, ATP5F1D, ATP5F1E, ATP5MC1, ATP5MC2, ATP5MC3, ATP5MF, ATP5MF-PTCD1,
ATP6AP1, ATP6AP2, ATP6V0C, ATP6V0E2, ATRAID, ATRN, AURKAIP1, AZGP1, B2M, B4GALT1, B4GAT1, BAG6, BAMBI, BCAM, BCAP31, BLOC1S5-TXNDC5, BPIFB2, BPNT2, BSG, BZW1, C14orf119, C1QBP, C1RL, C2, C3,
C4A, C4B, C5, C5orf15, CADM1, CALM1, CALM3, CALR, CALU, CAMK2N1, CANX, CAPN1, CAPRIN1, CAPZB, CARHSP1, CCAR2, CCL20, CCN2, CCND1, CCNY, CCT3, CCT4, CCT5, CCT7, CD151,
CD164, CD276, CD320, CD46, CD59, CD63, CD7, CD74, CD99, CDC37, CDC42EP4, CDC50A, CDH2, CDIPT, CDK12, CDK4, CDK6, CEACAM1, CEMIP2, CENPB, CENPV, CERS4, CES1, CES2, CFB,
CFI, CFL1, CHCHD10, CHCHD2, CHD4, CHKA, CHPF, CHPT1, CHST13, CIAO1, CIAO2A, CIB1, CIDEB, CKAP4, CKB, CLDN1, CLDN4, CLIC1, CLPTM1, CLSTN1, CLSTN3, CLTA, CLTC, CLU, CNBP,
CNNM3, CNOT11, CNP, CNPY2, COA3, COASY, COG8, COL18A1, COL2A1, COL9A3, COLGALT1, COMMD4, COMT, COPA, COPE, COPS9, CORO1C, COX4I1, COX5A, COX5B, COX6A1, COX6B1, COX6C, COX7A2, COX7B,
COX7C, COX8A, COXFA4, CP, CPD, CPE, CPN2, CPNE1, CPOX, CPPED1, CPT1A, CPVL, CREB3L2, CREG1, CRIM1, CRIP1, CRKL, CRLF1, CRLS1, CSNK1A1, CST3, CTNNA1, CTNNB1, CTSA, CTSB,
CTSC, CTSD, CTSH, CTSL, CUTA, CX3CL1, CYB5A, CYB5R3, CYBA, CYC1, CYCS, CYP27A1, CYP2W1, CYP51A1, DAD1, DAG1, DAGLB, DANCR, DARS1, DBI, DBN1, DCXR, DDB1, DDIT4, DDOST,
DDRGK1, DDX17, DGAT1, DGAT2, DGCR2, DHCR24, DHCR7, DHRS2, DHRS3, DHX30, DIAPH1, DKK1, DLK1, DNAJB11, DPM3, DPP4, DPYSL2, DSG2, DSP, DUSP6, DUSP9, DUT, DYNC1H1, EBP, EBPL,
ECE1, ECH1, ECHS1, ECI1, EEF1D, EEF2, EFNA1, EFTUD2, EGLN3, EIF2AK1, EIF3B, EIF4A1, EIF4G1, EIF4G2, EIF4H, EIF5A, EIF6, EMC1, EMC4, EMC7, ENO1, ENPP1, ENTPD6, EPAS1, EPCAM,
EPDR1, EPHB4, EPHX1, ERBB2, ERBB3, ERGIC3, ERMP1, ERO1A, ERP29, ERP44, ESYT1, ETFA, ETFB, ETNK1, EXOSC6, EXT2, F10, F11R, F2, F5, FABP1, FADS1, FADS2, FASN, FBL,
FBLN1, FBXO2, FCGRT, FDFT1, FDPS, FGA, FGB, FGFR1, FGFR4, FGG, FGL1, FITM2, FKBP10, FKBP1A, FKBP8, FKBP9, FLNA, FLNB, FLVCR2, FN1, FN3K, FOXA2, FST, FUBP1, FUCA2,
G3BP1, GAA, GADD45GIP1, GALK1, GALNT2, GANAB, GAPDH, GCLM, GDE1, GDF15, GDI2, GGCX, GGH, GGT1, GHDC, GHITM, GJB1, GLB1, GLDC, GLG1, GLMP, GLRX3, GLS, GLUD1, GLUL,
GM2A, GNAS, GNB1, GNG5, GNS, GOLIM4, GOLM2, GOLPH3, GPC3, GPC6, GPI, GPR107, GPR162, GPRC5C, GPT2, GPX1, GPX3, GRINA, GRN, GSN, GSPT1, GTF3C1, H1-0, H1-10, H1-2,
H1-4, H2AC11, H2AC13, H2AC14, H2AC17, H2AC20, H2AC21, H2AC4, H2AC6, H2AC7, H2AC8, H2AX, H2BC21, H2BC3, H2BC4, H2BC5, H2BC8, H3-3B, H3C10, H3C12, H3C2, H3C3, H3C4, H4C11, H4C16,
H4C2, H4C3, H4C4, H4C5, HACD2, HACD3, HACL2, HADHA, HADHB, HECTD1, HERPUD1, HEXA, HEXB, HINT1, HK2, HLA-A, HLA-B, HLA-C, HLA-E, HLA-F, HLA-G, HLA-K, HM13, HMGA1, HMGCR,
HMGCS1, HNRNPA0, HNRNPAB, HNRNPD, HNRNPF, HNRNPK, HNRNPL, HNRNPM, HNRNPU, HNRNPUL2, HNRNPUL2-BSCL2, HOOK2, HP, HPN, HS2ST1, HSBP1, HSD17B11, HSD17B12, HSP90AB1, HSP90B1, HSPA1A, HSPA1B, HSPA4, HSPA5, HSPA8,
HSPA9, HSPB1, HSPBP1, HSPD1, HSPH1, HYOU1, IARS2, ICAM1, ID1, ID2, ID3, IDH1, IDH3B, IFI30, IFITM3, IGDCC3, IGF1R, IGF2BP1, IGF2R, IGFBP1, IGSF1, IGSF8, IKBIP, ILF2, IPO4,
IQGAP2, IRF2BP1, IRF2BP2, ITGAV, ITGB1, ITGB5, ITIH2, ITIH3, ITM2B, ITM2C, ITPA, ITPRIPL2, IVD, JAG1, JPT1, KDELR1, KDELR2, KDM1A, KHDRBS1, KHK, KIAA2013, KISS1R, KLB, KRT18, KRT19,
KRT8, LAMA5, LAMB1, LAMB2, LAMC1, LAMP1, LAMP2, LAP3, LAPTM4A, LAPTM4B, LASP1, LBR, LDHA, LDHAP4, LDHAP7, LDLR, LGALS1, LGALS3BP, LGMN, LGR4, LGR5, LIME1, LIPA, LITAF, LMAN1,
LMAN2, LMAN2L, LMF2, LMNA, LOX, LPCAT3, LRP1, LRP10, LRP11, LRPAP1, LRPPRC, LRRC59, LSM7, LSR, LTAP1, LY6E, LYZ, M6PR, MACROH2A1, MAF1, MAGED1, MAGED2, MAGT1, MAN1A1, MAN2A1,
MANEAL, MANF, MAPK1, MAPK14, MARCHF6, MARCKS, MARCKSL1, MATN3, MBNL3, MBOAT7, MCFD2, MCL1, MCM2, MCM3, MCM5, MCM7, MCTS2, MDH1, MDH2, MDK, MESD, MGAT1, MGAT5, MGMT, MGST1,
MGST2, MIDN, MIF, MIMS2, MINPP1, MIR3615, MIR3652, MIR4721, MIR4761, MIR639, MIR6513, MKI67, MLEC, MMP15, MOGS, MPDU1, MPG, MPLKIP, MPV17L, MPZL1, MPZL2, MRFAP1, MRPL11, MRPL12, MRPL19,
MRPL28, MRPL34, MRPL37, MRPL52, MRPL57, MRPS18A, MRPS24, MRPS30, MRPS34, MRPS5, MRTO4, MT1E, MT2A, MTHFD1, MTTP, MXRA8, MYADM, MYBL2, MYC, MYDGF, MYH9, MYL6, MYL6B, MYORG, MZT2A,
MZT2B, NAGLU, NAGPA, NANS, NCLN, NCOA4, NCSTN, NDFIP1, NDRG1, NDUFA1, NDUFA11, NDUFA13, NDUFA7, NDUFAB1, NDUFB11, NDUFB4, NDUFB6, NDUFB7, NDUFB8, NDUFB9, NDUFC1, NDUFC2, NDUFC2-KCTD14, NDUFS2, NDUFS5,
NDUFS6, NDUFS8, NECTIN2, NEDD9, NEU1, NEU4, NFE2L1, NGRN, NHERF1, NID1, NME1, NME1-NME2, NME2, NMT1, NOL7, NOMO1, NOMO2, NOP9, NORAD, NOTUM, NPC1, NPC2, NPTN, NQO1, NR0B2,
NRM, NRSN2-AS1, NUCB1, NUCLEOLIN, NUP153, NUP210, NUS1, NUTF2, OAF, OAZ1, OBSL1, OCLN, OGA, OGFR, ORM1, ORM2, OS9, OST4, OXA1L, P3H1, P3H3, P4HA2, P4HB, PARK7, PARP1,
PBXIP1, PC, PCBP1, PCK2, PCMT1, PCNA, PCOLCE, PCSK1N, PCSK9, PCYOX1, PDHB, PDIA3, PDIA4, PDIA6, PEBP1, PEDS1, PEDS1-UBE2V1, PEG10, PEG3, PERP, PFAS, PFKL, PFN1, PGC, PGD,
PGK1, PGM1, PGRMC1, PGRMC2, PHB1, PHB2, PHGDH, PHLDA1, PHLDA3, PHPT1, PICALM, PIGT, PKM, PLBD2, PLEC, PLIN2, PLIN3, PLK1, PLLP, PLOD1, PLOD2, PLOD3, PLPP3, PLXNB2, PMPCA,
PNRC1, POFUT1, POLR2A, POLR2E, POLR2L, PON2, POR, PPIB, PPIF, PPP1CA, PPP2CB, PPP2R1A, PPP4C, PPT1, PRAP1, PRCP, PRDX1, PRDX2, PRDX3, PRDX4, PRDX6, PRKCSH, PRKDC, PRMT1, PRNP,
PROC, PRPF6, PRPF8, PRXL2A, PSAP, PSMA7, PSMB1, PSMB2, PSMB3, PSMB4, PSMB5, PSMB6, PSMD14, PSMD3, PSMD7, PSME2, PSME4, PSMF1, PSPH, PTBP1, PTCD1, PTGES2, PTK7, PTOV1, PTPRF,
PTTG1IP, PUF60, PVR, PYCR1, QARS1, QPRT, QSOX1, QSOX2, RAB1A, RAB21, RAB5IF, RABAC1, RACK1, RAD23A, RAD23B, RALY, RARRES2, RASA3, RBBP6, RBM12, RBP4, RCN2, RDH11, REEP5, REEP6,
RELN, RETREG3, RETSAT, RHOA, RHOB, RNA5SP387, RNASE4, RNASEK, RNASEK-C17orf49, RNASET2, RNF128, RNF149, RNF181, RNF187, RNH1, ROBO1, ROCK2, ROMO1, RPL10, RPL10A, RPL11, RPL13, RPL15, RPL18, RPL27,
RPL28, RPL29, RPL35A, RPL36, RPL38, RPL39, RPL8, RPLP1, RPLP2, RPN1, RPN2, RPS10, RPS10-NUDT3, RPS11, RPS12, RPS13, RPS14, RPS15, RPS15A, RPS16, RPS19, RPS20, RPS21, RPS27A, RPS28,
RPS29, RPS3, RPS5, RPS6, RPS9, RRAGA, RRBP1, RRM2, RTN3, RTN4, RUSF1, RUVBL2, S100P, SAE1, SAP18, SARAF, SCAMP2, SCAMP3, SCAMP4, SCAND1, SCARB1, SCARB2, SCCPDH, SCD, SDC1,
SDC2, SDC4, SDF2L1, SDF4, SDHA, SEC11C, SEC13, SEC61A1, SEC61B, SEC61G, SEL1L, SELENOF, SELENOI, SELENOP, SEMA3B, SEMA4C, SENP3-EIF4A1, SEPHS2, SEPTIN9, SERF2, SERINC1, SERINC3, SERP1, SERPINA1, SERPINA11,
SERPINA3, SERPINA5, SERPINA6, SERPINA7, SERPINC1, SERPIND1, SERPINE1, SERPINF1, SERPINF2, SERPINH1, SET, SEZ6L2, SF3B3, SF3B5, SFPQ, SFT2D1, SHMT2, SIAH2, SIGMAR1, SIL1, SIVA1, SKP2, SLC11A2, SLC13A5, SLC16A1,
SLC16A10, SLC16A3, SLC19A1, SLC19A2, SLC1A4, SLC1A5, SLC20A1, SLC25A1, SLC25A3, SLC25A5, SLC26A6, SLC27A2, SLC2A1, SLC2A3, SLC30A1, SLC30A5, SLC31A1, SLC35F5, SLC38A10, SLC38A2, SLC38A3, SLC38A5, SLC39A1, SLC39A14, SLC39A4,
SLC39A7, SLC3A2, SLC47A1, SLC4A2, SLC52A2, SLC5A6, SLC6A8, SLC7A1, SLC7A2, SLC7A5, SLCO4A1, SMARCA1, SMARCA5, SMARCD2, SMIM26, SMLR1, SMOC1, SND1, SNHG32, SNORC, SNORD3B-1, SNRNP200, SNRPB, SNRPC, SNRPD2,
SNU13, SOAT2, SOD1, SOD2, SORL1, SORT1, SOX9, SP5, SPARC, SPCS2, SPNS1, SPP1, SPTAN1, SPTBN1, SPTSSA, SQLE, SQSTM1, SRPRB, SRSF2, SSR2, SSR3, SSR4, ST6GAL1, STARD7, STC2,
STRN3, STT3A, STT3B, SUN2, SUPT16H, SURF4, SYNCRIP, SYVN1, TALDO1, TAP1, TAP2, TAPBP, TBCB, TCAF1, TCP1, TCTN3, TECR, TF, TFR2, TFRC, TGFB1, TGFBI, TGFBR2, TGFBR3, TGIF2-RAB5IF,
TGOLN2, THBS1, THEM6, TIMM17B, TIMP1, TIMP2, TIMP3, TK1, TKFC, TKT, TLN1, TM2D2, TM4SF1, TM4SF5, TM7SF3, TM9SF1, TM9SF2, TM9SF3, TM9SF4, TMBIM1, TMBIM6, TMED1, TMED10, TMED3, TMED4,
TMED5, TMED7, TMED7-TICAM2, TMED9, TMEM101, TMEM115, TMEM123, TMEM127, TMEM14C, TMEM165, TMEM214, TMEM245, TMEM248, TMEM37, TMEM41B, TMEM43, TMEM45B, TMEM59, TMEM97, TMSB10, TMT1A, TMX1, TNFRSF10B, TNFRSF19, TNFRSF1A,
TNFRSF21, TNS3, TOMM20, TOR3A, TOR4A, TPD52L2, TPI1, TPP1, TRAM1, TRAP1, TRAPPC5, TRIM27, TRIM28, TRIR, TRMT112, TRPC4AP, TSPAN14, TSPAN3, TSPAN4, TSPAN6, TSPYL1, TTR, TTYH3, TUBA1B, TUBA1C,
TUBB, TUBB4B, TUFM, TXN, TXNDC12, TXNDC15, TXNDC5, TXNIP, TYMS, UBA1, UBA52, UBB, UBC, UBE2M, UBQLN1, UGGT1, UQCR11, UQCRC1, UQCRC2, UQCRQ, URGCP-MRPS24, USP22, USP7, VARS1, VARS2,
VASN, VASP, VAT1, VCL, VCP, VIL1, VKORC1, VPS25, VTN, VWA1, VWCE, WDR1, WDR83OS, WFS1, XBP1, XRCC5, XRCC6, YIF1A, YIF1B, YIPF3, YIPF4, YWHAG, YWHAQ, ZCCHC3, ZIM2,
ZNF511-PRAP1, ZNRF3

RNA-binding protein and cell line: RPS3 HepG2
